Organism: Homo sapiens
Source: Alliance of Genome Resources disease annotations
Evidence codes: IAGP association of genotype and phenotype

Associated genes (1):
- KCNV2 (potassium voltage-gated channel modifier subfamily V member 2): implicated, IAGP

Disease: cone dystrophy with supernormal rod responses
A cone dystrophy that is characterized by onset in the first or second decade of life of very marked photophobia, myopia, reduced color vision along the red-green axis with relatively preserved tritan discrimination, and central scotomata with peripheral widespread sensitivity loss predominating in the superior visual field and that has material basis in homozygous or compound heterozygous mutation in the KCNV2 gene on chromosome 9p24.
Identifier: DOID:0081022
Synonyms: CDSRR; cone dystrophy with night blindness and supernormal rod responses, KCNV2-related; cone dystrophy with supernormal rod electroretinogram; KCNV2-related condition; KCNV2-RELATED DISORDERS; RCD3B
Parent terms: is a autosomal recessive disease; is a cone dystrophy
